OLIG1 (oligodendrocyte transcription factor 1)
Homo sapiens, ChEA3 tissue library, fibroblast

Content: genes co-expressed with the factor in samples of this tissue

Co-expressed genes (300):
AMOT IRS4 PDX1 E2F6P4 CSAG2 RP6-24A23.6 NKX2-4 CA2 CDX2 PRSS44P FRG2MP GPR27 RPS2 RP11-424E7.6 BARHL2 POU4F1 VCY VCY1B PARP1 RHOXF1P3 MEMO1P4 EN2 RP11-2G1.2 LBX1 HEY1
HNRNPLP2 CKMT1B CD207 DADB-110M10.7 XXBAC-BPG32J3.19 RP11-15H20.2 NKX2-5 AC134915.1 UBE2V1P4 CTC-518B2.8 HOXD13 DUSP15 CLEC4F RP11-419C19.3 EIF4EBP2P3 PRDM13 SCRT2 SPINK2 SPDYC RP11-216F5.1 BANK1 YBX2P1 RP11-472F14.4 SNX10 RP11-39H3.1
RBM11 PRR23B HS6ST2 RADX PRAME SETP5 RP11-5N11.1 SMIM45 HOXB9 ZNF280A GBX1 ALG1L1P ANKRD34B HNRNPA1P73 HMX1 OR7E10P GSTM3P1 SHISA8 FLT4 RPS12P15 GAB4 NUP62CL RPL39 EFL1P2 FOXN4
LRFN2 BCOR ADGRF3 KLHL14 ESX1 CYP4F32P KBTBD13 RP11-433A19.2 OR1R1 EZHIP ALDH3B2 NAP1L1P2 ZNF768 C1QTNF8 RPS4X RP11-19N8.6 HAPLN2 HELT ENTHD1 OR3B1P TRIM51 RHOXF1P1 HOOK1 FOXC1 RPL17P12
CDC25A LRATD2 OR4A8 CA8 SLC44A5 TUBBP5 POU5F1P2 GPC3 FTLP12 TOMM20 RPL4 RP11-226F19.1 RAB19 IGSF3 TPTE2P2 AC010967.1 KRTAP13-2 ZNF703 RAC3 CA15P2 USP17L10 SLAIN1 ZNF711 MOS NUP210
NHLH2 ZNRF2P3 RPL23AP40 RNF138 CKMT1A CDC7 CSPG5 TRAV8-2 HIGD1AP6 HNRNPA1P12 GJB1 CTC-327F10.1 FOXD3 CBY2 TRBV22-1 CXorf65 SYNGR4 S100A1 AC016708.2 AVPR1B GRID2IP RP11-167P22.5 MTND1P30 RP11-420H19.2 RP11-717A5.1
IGLVIVOR22-1 RP5-862P8.2 RP11-83M16.4 COL2A1 AL133475.1 RP11-364B14.3 DHFR DIPK1B NALF2 RPP40P2 DRD3 HNRNPA1 PYGL HPCAL4 RGS1 ATP5MC1P1 RHOXF1 HTR2C ABCC8 GALNT8 MTCO2P18 LHX6 CHRNA6 NMU BMP7
MERTK NUP133 DPYSL5 CD200R1 RP11-439I14.3 TP73 RPRD1A HHATL RACK1 ISYNA1 RLN2 BIRC7 EPB41 DMRT3 RP5-875O13.7 DEFB105B C12orf57 FOXRED2 SERBP1 FAM220CP RP11-317B3.2 CRYGD AC012314.19 PCDHA12 CFTRP2
DSG2 OR4F5 MARCKSL1 MAGEB18 CKB DUSP9 DSC2 KHDRBS1 RP11-359B20.5 SPATA16 GIPC3 NUP205 LRFN1 PROK2 ZBTB32 RP13-644M16.5 CU104787.1 CPVL SOX3 ANP32A CDT1 RP11-618P17.4 LA16C-349E11.1 CSNK1E TAS2R2
LEF1 AMBN EMX1 OR1P1 CIAPIN1P WNK2 COQ8A SLCO1A2 ZBBX ESPN KCNG3 UST KRT8P35 BEX2 RP1-8B22.2 LARP1P1 ZNF75A ZCCHC12 LRRTM4 TSC22D3 AK2 PROKR2 RP11-540D14.8 FAM199X HIC2
CHST8 RLBP1 AFDN MDC1 TREML5P GRB7 GS1-383H3.6 RPL3 CRYZP2 RPS4XP13 RHPN1 LBR CYP4F24P ADCY1 PRRT4 MAPK4 SNX18P14 HES3 RP11-1348G14.6 RBBP4 HNRNPA3 KRTAP19-1 MRPS18AP1 TMEM74B CELSR3
CICP3 EXO1 PNMA8A CTC-661I16.2 CBLC ZIC2 S100B CBX2 CEBPA LRRC26 PPM1E JPH1 CCDC117 PRSS30P HMG20A HDAC1 TRAV18 JAG2 SPATS1 H2BW1 PLS3 CELSR2 EEF1G DENND11 NUDT10
